GO term: L-aminoadipate-semialdehyde dehydrogenase [NAD(P)+] activity
Species: Macaca mulatta
Database: Gene Ontology annotations
Description: Catalysis of the reaction: (S)-2-amino-6-oxohexanoate + NAD(P)+ + H2O = L-2-aminoadipate + NAD(P)H + 2 H+.
Identifier: GO:0004043
Synonyms: L-aminoadipate-semialdehyde dehydrogenase activity
Parent terms: is a aldehyde dehydrogenase [NAD(P)+] activity
Aspect: molecular function
Evidence codes: IBA biological aspect of ancestor; IEA electronic annotation

Genes annotated directly (1):
- ALDH7A1 (aldehyde dehydrogenase 7 family member A1): enables, IEA; IBA
